Organism: Oryza sativa
Source: Plant Cell Marker DataBase
Tissue: leaf

Markers, bulk rna-seq evidence (56):
Os12g0169600, LOC4341038, LOC4324560, LOC4325786, Os06g0267900, LOC4350979, Os06g0678500, LOC4334321, LOC4336630, LOC4335374, LOC4344421, LOC4325823, LOC4341383, LOC4352651, LOC4340874, LOC4348065, LOC4329725, LOC4348206, LOC4346841, LOC4350668, LOC4344635, LOC4350674, LOC4345356, LOC4350043, LOC4343925,
Os11g0626700, LOC4326087, Os11g0209000, LOC4328603, LOC4325734, LOC4328842, LOC4352572, OsABCG40, LOC4335593, LOC4334753, LOC4338399, Os12g0265900, LOC4326840, LOC4336228, LOC4339312, LOC4343260, LOC4325269, LOC9268821, LOC4325660, Os11g0691500, Os06g0147200, LOC4348172, LOC4348050, LOC4346790, LOC4341694,
OsCDT4, LOC9266561, LOC4326099, LOC4345993, LOC4335495, LOC4340238

Cell type: vascular leaf, leaf
Plant Ontology: PO:0009025
